Organism: Homo sapiens
Source: Harmonizome dataset CTD Gene-Disease Associations
Set type: disease
Association: gene-disease associations by manual literature curation
Measurement: association by literature curation

Genes (9):
PLA2G7 IL18 IL10 IL13 MS4A2 IL4R IL33 FCER2 IL4

Gene set: Hypersensitivity, Immediate
Link: http://ctdbase.org/detail.go?type=disease&acc=MESH:D006969
